EPZ-719
Homo sapiens, Probes & Drugs

Targets (5):
- CYP2C8 (cytochrome P450 family 2 subfamily C member 8): biochemical pActivity 4.8
- CYP2C9 (cytochrome P450 family 2 subfamily C member 9): biochemical pActivity 4.44
- NSD2 (nuclear receptor binding SET domain protein 2): biochemical pActivity 8.1
- KCNH2 (potassium voltage-gated channel subfamily H member 2): biochemical pActivity 5.35
- SETD2 (SET domain containing 2, histone lysine methyltransferase): inhibitor; biochemical pActivity 8.3; cellular pActivity 7.62
